# cck

Organism: Homo sapiens
Source: Harmonizome dataset GeneRIF Biological Term Annotations
Set type: biological term
Association: gene-biological term associations from literature-supported statements describing functions of genes
Measurement: association by literature curation

cholecystokinin. Cholecystokinin is a brain/gut peptide. In the gut, it induces the release of pancreatic enzymes and the contraction of the gallbladder. In the brain, its physiologic role is unclear. The cholecystokinin pro-hormone is processed by endo- and exo-proteolytic cleavages. Two transcript variants encoding the same protein have been found for this gene. [provided by RefSeq, Mar 2010] (NCBI Entrez Gene Database, 885)

Genes (17):
- CD36 (CD36 molecule (CD36 blood group))
- CCKAR (cholecystokinin A receptor)
- HNRNPK (heterogeneous nuclear ribonucleoprotein K)
- MMP3 (matrix metallopeptidase 3)
- GAST (gastrin)
- GIP (gastric inhibitory polypeptide)
- CCKBR (cholecystokinin B receptor)
- NTS (neurotensin)
- PYY (peptide YY)
- PTGS2 (prostaglandin-endoperoxide synthase 2)
- BDNF (brain derived neurotrophic factor)
- SCT (secretin)
- CCN2 (cellular communication network factor 2)
- CCK (cholecystokinin)
- GHRL (ghrelin and obestatin prepropeptide)
- GCG (glucagon)
- LEP (leptin)
